Organism: Homo sapiens
Source: Harmonizome dataset CTD Gene-Chemical Interactions
Set type: chemical
Association: gene-chemical associations by manual literature curation
Measurement: association by literature curation

Genes (27):
AKT1, ALB, CA6, CALB1, CP, DCC, DIO1, GFAP, GPD2, HSPD1, MKI67, MPO, NECAP1, NR1I3, NR5A1, ODC1, PON1, PRB1, RBFOX3, RELN, RET, RNF141, STAR, TAS2R38, TPO,
TSHB, VIM

Set: Propylthiouracil
Link: http://ctdbase.org/detail.go?type=chem&acc=D011441
